Organism: Homo sapiens
Source: Enrichr library Jensen DISEASES
Set type: genes associated with a disease
Resource: http://diseases.jensenlab.org/

Genes (11):
ARIH1 ELN MLC1 MRAP NKX2-6 PKD1P1 PLEKHG5 PTPRN2 RALGDS SPTLC1 SRSF6

Gene set: Aortic valve insufficiency
